Organism: Homo sapiens
Source: Rat Genome Database disease ontology annotations
Evidence codes: EXP inferred from experiment; IAGP association of genotype and phenotype

Genes annotated directly (1):
- KIF7 (kinesin family member 7): EXP from CTD; IAGP from OMIM; IAGP from ClinVar PMID:16199547; 4 more

Disease: Macrocephaly with Multiple Epiphyseal Dysplasia and Distinctive Facies
Identifier: DOID:9003677
Synonyms: AGBK; Al-Gazali-Bakalinova Syndrome; MMEDF; MULTIPLE EPIPHYSEAL DYSPLASIA, AL-GAZALI TYPE
Parent terms: is a osteochondrodysplasia; is a Facies; is a Macrocephaly
